Compounds and their targets, Probes & Drugs
Organism: Homo sapiens
Each line gives the genes, then the name.

F7 (inhibitor; biochemical pActivity 8.0) -> BCX-3607
F7 (inhibitor; biochemical pActivity 9.0) -> compound 1 [PMID: 16650987]
F7 (inhibitor; covalent) -> PD193390
F7 (inhibitor; covalent) -> PD195287
F7 (inhibitor; covalent) -> PD195327
F7 (inhibitor; covalent); F2 (inhibitor; covalent) -> PD193490
F7 (inhibitor; covalent); PRSS57 (inhibitor; covalent) -> PD194021
F7 (inhibitor; covalent); RGPB (inhibitor; covalent) -> PPACK II (diTFA)
F9 (biochemical pActivity 5.42); F10 (biochemical pActivity 4.83) -> PD182843
F9 (biochemical pActivity 5.72); F10 (biochemical pActivity 5.43) -> PD182496
F9 (biochemical pActivity 5.8) -> PD182318
F9 (biochemical pActivity 5.82); F10 (biochemical pActivity 5.22) -> PD182080
F9 (biochemical pActivity 8.0) -> PD127849
F9 (inhibitor) -> Pegnivacogin
F9 (inhibitor; biochemical pActivity 8.7); PLAU (biochemical pActivity 6.13); F10 (biochemical pActivity 6.23) -> PMID20121197C57
FAAH (binding agent; biochemical pActivity 6.63) -> FP-Rh
FAAH (biochemical pActivity 4.08) -> CAY10412
FAAH (biochemical pActivity 4.17) -> PD242563
FAAH (biochemical pActivity 4.21) -> PD177469
FAAH (biochemical pActivity 4.45); MGLL (covalent; biochemical pActivity 7.23; cellular pActivity 7.46) -> PD170351
FAAH (biochemical pActivity 4.52); TRPV1 (cellular pActivity 5.74) -> PD187127
FAAH (biochemical pActivity 4.66) -> PD176775
FAAH (biochemical pActivity 4.68); PTGS1 (biochemical pActivity 7.52); PTGS2 (biochemical pActivity 6.77) -> PD005852
FAAH (biochemical pActivity 4.74); CES2 (biochemical pActivity 7.63) -> PD179095
FAAH (biochemical pActivity 4.75) -> WAY-337484
FAAH (biochemical pActivity 4.77) -> Cyclohexyl biphenyl-4-ylcarbamate
FAAH (biochemical pActivity 4.85) -> PD178495
FAAH (biochemical pActivity 4.86) -> Methylcarbamic Acid Biphenyl-3-yl Ester
FAAH (biochemical pActivity 4.86; cellular pActivity 4.72); EPHX2 (biochemical pActivity 7.12); CNR1 (cellular pActivity 5.06) -> PD196292
FAAH (biochemical pActivity 4.96) -> Glycidyl oleate
FAAH (biochemical pActivity 4.96); EPHX2 (biochemical pActivity 6.62) -> MAC 18:1
FAAH (biochemical pActivity 4.97); PTGS2 (biochemical pActivity 5.3); TRPV1 (biochemical pActivity 6.58; cellular pActivity 5.78) -> Arachidonoyl Serotonin
FAAH (biochemical pActivity 5.0) -> PD178491
FAAH (biochemical pActivity 5.0) -> PD179106
FAAH (biochemical pActivity 5.0) -> (6-Fluoro-3-pyridyl)boronic acid
FAAH (biochemical pActivity 5.0); DAGLA (cellular pActivity 5.44) -> PD179500
FAAH (biochemical pActivity 5.0); MGLL (biochemical pActivity 4.64) -> Linoleic Acid glycidyl ester
FAAH (biochemical pActivity 5.03); CES2 (biochemical pActivity 8.04) -> PD179094
FAAH (biochemical pActivity 5.08) -> UCM 707
FAAH (biochemical pActivity 5.09; cellular pActivity 5.4); MGLL (biochemical pActivity 4.72); ABHD6 (cellular pActivity 5.62) -> PD177804
